# negative regulation of myeloid progenitor cell differentiation

Organism: Danio rerio
Source: Gene Ontology annotations
Aspect: biological process
Evidence codes: IBA biological aspect of ancestor

Any process that stops, prevents or reduces the frequency, rate or extent of myeloid progenitor cell differentiation.

Genes annotated directly (1):
- dpf2 (double PHD fingers 2): involved in, IBA

Identifier: GO:1905454
Synonyms: down regulation of myeloid progenitor cell differentiation; down-regulation of myeloid progenitor cell differentiation; downregulation of myeloid progenitor cell differentiation
Parent terms: is a negative regulation of hematopoietic progenitor cell differentiation; is a regulation of myeloid progenitor cell differentiation
Regulates: negatively regulates myeloid progenitor cell differentiation
